# familial atrial fibrillation 4

Organism: Homo sapiens
Source: Rat Genome Database disease ontology annotations
Evidence codes: EXP inferred from experiment; IAGP association of genotype and phenotype

A familial atrial fibrillation that has material basis in heterozygous mutation in the KCNE2 gene on chromosome 21q22.11.

Genes annotated directly (1):
- KCNE2 (potassium voltage-gated channel subfamily E regulatory subunit 2): EXP from CTD; IAGP from OMIM

Identifier: DOID:0061373
Synonyms: ATFB4
Parent terms: is a familial atrial fibrillation; is a autosomal dominant disease
